microRNA set: MTRNR2L6
Species: Homo sapiens
Database: miEAA, miRTarBase mature

microRNAs (34):
hsa-miR-8076 hsa-miR-1468-5p hsa-miR-195-3p hsa-miR-27b-5p hsa-miR-1199-5p hsa-miR-6841-5p hsa-miR-541-5p hsa-miR-6771-3p hsa-miR-320b hsa-miR-5583-3p hsa-miR-3159 hsa-miR-6755-5p hsa-miR-9-3p hsa-miR-33a-5p hsa-miR-6751-3p hsa-miR-5684 hsa-miR-320a-3p hsa-miR-6508-5p hsa-miR-33b-5p hsa-miR-320c hsa-miR-127-5p hsa-miR-8067 hsa-miR-652-5p hsa-miR-4661-3p hsa-miR-16-2-3p
hsa-miR-5701 hsa-miR-376c-3p hsa-miR-188-5p hsa-miR-3680-3p hsa-miR-320d hsa-miR-6866-3p hsa-miR-517-5p hsa-miR-4429 hsa-miR-4303
